TFDP1 (transcription factor Dp-1)
Homo sapiens, ChEA3 tissue library, urinary

Content: genes co-expressed with the factor in samples of this tissue

Co-expressed genes (300):
MAP6D1, NUP188, CDC20, TCF19, PSMD3, PLK1, TUBG1, MYBL2, ASF1B, KIFC1, RRM1, INCENP, WDR5, SLC35D3, CDCA8, SIGMAR1, LMNB2, TUBB4B, IPO4, ZWINT, RUVBL2, RHOQP1, KIF2C, DCLRE1B, BYSL,
PPP2R5D, TOB2P1, MCM4, CDCA4, TPX2, DNAAF5, UHRF1, PRDM13, TRIP13, EIF4G1, KIF20A, NCAPD2, UBE2S, LRRC59, ARMC6, FEN1, DNMT1, AURKA, SAE1, EFTUD2, CAD, SSRP1, TTLL12, GTSE1, KIF4A,
THOP1, NCAPH, NT5DC2, CHAF1A, UBR7, RAD54L, NCDN, ULBP3, RACGAP1, PTBP1, TIGD3, MCM2, RANGAP1, XPO6, SMPD4, CKAP5, LMNB1, NUP62, PRMT5, TMEM250, PPM1G, KPNA2, NCAPD3, EIF3B, MCMBP,
FARSA, POLE3, C9orf40, CCT3, PCNA, MCIDAS, CDCA5, SACK1D, GTF3C5, ATAD3A, CDKN2A, ADISSP, MTFR2, H2AX, SKA3, STIP1, PRC1, RCC1, NCLN, IRAK1, RRM2, B4GALT2, CSE1L, VARS1, DAXX,
FOXM1, CDC45, TP73, LRR1, GEMIN4, DPH2, NCAPG, MELK, CENPQ, LHX2, NDC1, CHAMP1, CCT7, UBQLN4, HROB, CENPO, TACC3, WDR46, NOC2L, GRK6, CKAP2, CTPS1, PKN3, SUPT16H, CCNE2,
CDC25C, PAQR4, ALYREF, BORA, SF3A3, BOP1, SAC3D1, CCNB1, ORC1, RAVER1, NAT10, SAPCD2, HNRNPUL1, MCM3, CCT5, PA2G4, CDC6, USP39, SNRPB, MCM7, XRCC6, DARS2, NCAPG2, SNRNP200, MTA2,
KNSTRN, DHX16, MCM6, FANCG, BCL2L12, PSMB2, PRPF4, XPO5, CANT1, CENPA, KATNB1, ZBTB2, ELK1, TTK, RECQL4, DOLPP1, ENTR1, EIF5A, ZMYND19, PUSL1, KIF11, OTX1, FBL, RPA1, MCM5,
DTL, RUMY2, POC1A, WRNIP1, ICMT, TK1, NOLC1, SENP3, CCNB2, KPNB1, SF3A1, CCNA2, ILF2, RP11-573D15.1, CDK2, KMT5A, HDGF, RNF40, REXO4, RFC2, KHSRP, STIL, RCC2, EIF4A3, DDX39A,
KLHDC3, NADK, TIMELESS, HGH1, FANCE, TCFL5, HMGN2, PRRT4, TCOF1, SLBP, SLC7A1, RFC5, PRMT1, TARS1, DDX49, RNASEH2A, ADCY3, TOPBP1, TCP1, E2F1, HNRNPAB, TRIM28, POMGNT2, CDCA7, SGTA,
PDCD2L, EEF2, TOMM40, SNRPA, RAC3, RP11-564D11.3, CDK5R1, DDX23, CDKN3, PBK, FARSB, WNT10B, POLD1, PREP, TOP2A, SLC5A6, FOXD4L1, IQGAP3, AP3D1, CEP72, C17orf100, TLCD1, VGLL2, NOP2, CDK1,
PPP5C, HMMR, BRME1, RUMY1, SNRNP40, RAN, NUSAP1, INTS5, NELFB, CDCA2, ZNF887P, CCNF, CFAP119, UBE2C, BUB1, SMARCD2, SPINDOC, NDOR1, FANCI, FASN, ERCC2, UBE2T, EPOP, ATAD2, ERCC3,
RPA2, SRP9P1, TUBB, CDKN2C, GEMIN8P4, ATP5MF-PTCD1, KIF23, TENM3, FSD1, PIGW, NSUN2, HMGA1, IL17D, ZNF890P, PPAN, TSSK5P, MEN1, EIF2AK1, RAET1K, ESPL1, ACLY, THAP10, LHB, GEMIN5, SLC7A5P1
